# cephalothin

Organism: Homo sapiens
Source: Probes & Drugs

Targets (10):
- APEX1 (apurinic/apyrimidinic endodeoxyribonuclease 1): biochemical pActivity 5.0
- HPGD (15-hydroxyprostaglandin dehydrogenase): biochemical pActivity 4.7
- KDM4E (lysine demethylase 4E): biochemical pActivity 4.4
- HSD17B10 (hydroxysteroid 17-beta dehydrogenase 10): biochemical pActivity 4.5
- KMT2A (lysine methyltransferase 2A): biochemical pActivity 4.53
- CYP3A4 (cytochrome P450 family 3 subfamily A member 4): biochemical pActivity 4.5
- GLA (galactosidase alpha): biochemical pActivity 4.3
- MAPT (microtubule associated protein tau): biochemical pActivity 4.68
- MEN1 (menin 1): biochemical pActivity 4.53
- FBXO3 (F-box protein 3): biochemical pActivity 4.8
